Organism: Rattus norvegicus
Source: Rat Genome Database disease ontology annotations
Evidence codes: IDA direct assay

Genes annotated directly (1):
- Rhob (ras homolog family member B): IDA PMID:1710770

Disease: Avian Sarcoma
Connective tissue tumors, affecting primarily fowl, that are usually caused by avian sarcoma viruses.
Identifier: DOID:9001962
Synonyms: Avian sarcomas; Rous sarcoma
Parent terms: is a Tumor Virus Infections; is a Experimental Sarcoma; is a Bird Diseases; is a Retroviridae Infections
